GO term: hexokinase activity
Species: Candida albicans SC5314
Database: Gene Ontology annotations
Description: Catalysis of the reaction: ATP + D-hexose = ADP + D-hexose 6-phosphate.
Identifier: GO:0004396
Parent terms: is a phosphotransferase activity, alcohol group as acceptor; is a carbohydrate kinase activity
Child terms with annotated genes: glucokinase activity (4); fructokinase activity (4); mannokinase activity (3)
Aspect: molecular function
Evidence codes: IDA direct assay; IEA electronic annotation; IMP mutant phenotype

Genes annotated directly (3):
- HXK2 (hexokinase 2): enables, IDA PMID:30858840; IMP PMID:30858840
- GLK1 (glucokinase): enables, IEA
- GLK4 (Glk4p): enables, IEA

Further genes annotated to more specific terms (1):
HXK1
